microRNA set: NONMMUG030822
Species: Mus musculus
Database: miEAA, NPInter precursor

microRNAs (9):
mmu-mir-125a, mmu-mir-125b-1, mmu-mir-148a, mmu-mir-148b, mmu-mir-150, mmu-mir-152, mmu-mir-212, mmu-mir-23a, mmu-mir-23b
